SORCS3
Homo sapiens, miEAA, miRTarBase mature

microRNAs (2):
- hsa-miR-26b-5p
- hsa-miR-335-5p
